chromosome, centromeric region
Aspergillus nidulans FGSC A4, Gene Ontology annotations

The region of a chromosome that includes the centromeric DNA and associated proteins. In monocentric chromosomes, this region corresponds to a single area of the chromosome, whereas in holocentric chromosomes, it is evenly distributed along the chromosome.

Identifier: GO:0000775
Synonyms: centromere complex; chromosome, centric region
Parent terms: is a chromosomal region
Child terms with annotated genes: condensed chromosome, centromeric region (48); pericentric heterochromatin (7); CBF3 complex (1); chromosome, centromeric core domain (6)
Aspect: cellular component
Evidence codes: IBA biological aspect of ancestor; IDA direct assay; IEA electronic annotation

Genes annotated directly (8):
- ANIA_01221 (uncharacterized protein): is active in, IBA
- ANIA_01237 (recombinase RAD51): is active in, IEA
- ANIA_02160 (putative sister chromatid cohesion protein Dcc1): is active in, IBA
- ANIA_04085 (protein phosphatase 2A structural subunit TPD3): is active in, IEA
- ANIA_05815 (aurora family serine/threonine-protein kinase): is active in, IEA
- ANIA_06905 (putative RING finger domain protein): is active in, IBA
- ANIA_07578 (uncharacterized protein): is active in, IBA | located in, IEA
- ndc80: located in, IDA PMID:15470263; IEA

Genes annotated directly: located in, IEA (9):
- sgo1
- ANIA_02973 (DEAD/DEAH box helicase)
- ANIA_02088 (uncharacterized protein)
- ANIA_06600 (Mis6 domain protein)
- gcnE (histone acetyltransferase GCN5)
- spt4 (transcription elongation factor SPT4)
- ANIA_00960 (MIND complex subunit MTW1)
- ANIA_03450 (serine/threonine protein kinase CDC7)
- ANIA_04835 (uncharacterized protein)

Further genes annotated to more specific terms (52):
alpA, AN10449, ANIA_00143, ANIA_00276, ANIA_00348, ANIA_00696, ANIA_00715, ANIA_01011, ANIA_01026, ANIA_01398, ANIA_01905, ANIA_01977, ANIA_02439, ANIA_02511, ANIA_02686, ANIA_02768, ANIA_02886, ANIA_02927, ANIA_03187, ANIA_03451, ANIA_03710, ANIA_03946, ANIA_04265, ANIA_04612, ANIA_04804,
ANIA_04961, ANIA_04996, ANIA_05115, ANIA_05735, ANIA_05881, ANIA_06554, ANIA_07048, ANIA_08002, ANIA_08263, ANIA_08719, ANIA_09435, ANIA_09467, ANIA_10643, ANIA_11344, aof2, bimG, cdcA, hdaA, hhtA, klpA, nudE, nuf2, plkA, skpA, spc24,
spc25, spt6
